negative regulation of receptor recycling
Canis lupus familiaris, Gene Ontology annotations

Any process that stops, prevents, or reduces the rate of receptor recycling.

Identifier: GO:0001920
Synonyms: down regulation of receptor recycling; down-regulation of receptor recycling; downregulation of receptor recycling
Parent terms: is a regulation of receptor recycling; is a negative regulation of macromolecule metabolic process; is a negative regulation of signaling
Regulates: negatively regulates receptor recycling
Aspect: biological process
Evidence codes: IBA biological aspect of ancestor; IEA electronic annotation

Genes annotated directly (3):
- AP1AR (adaptor related protein complex 1 associated regulatory protein): involved in, IEA
- OPTN (optineurin): involved in, IEA
- TRAT1 (T cell receptor associated transmembrane adaptor 1): involved in, IBA; IEA
